CYB561A3
Homo sapiens, miEAA, NPInter mature

microRNAs (21):
hsa-miR-330-3p, hsa-miR-22-3p, hsa-miR-532-3p, hsa-miR-668-3p, hsa-miR-1306-3p, hsa-miR-7-2-3p, hsa-miR-4770, hsa-miR-670-5p, hsa-miR-384, hsa-miR-143-3p, hsa-miR-28-3p, hsa-miR-184, hsa-miR-3139, hsa-miR-377-3p, hsa-miR-378a-5p, hsa-miR-6893-3p, hsa-miR-491-3p, hsa-miR-708-3p, hsa-miR-6088, hsa-miR-665, hsa-miR-370-3p
